Transcription factor: ZNF607 (zinc finger protein 607)
Species: Homo sapiens
Database: ChEA3 tissue library, skin
Content: genes co-expressed with the factor in samples of this tissue

Co-expressed genes (300):
RP11-266L9.3, MRPS21P2, CHCHD4P5, RP11-467L19.8, RP11-1029M24.4, RP11-690I21.3, CETN4P, URB2, ZAR1, NUP205, AGPAT5, IPO7, AC112497.1, FAM169A, SLC38A1, ZNF146, TDRP, HSPD1, AZIN1, XPO1, LRPPRC, XPOT, SCG5, CSNK2A1, DSG2,
ENOPH1, XXBAC-B33L19.15, CMTM4, HNRNPC, ARHGAP19, CD24, CAPRIN1, XPR1, FNBP1L, LARS1, HSPA4, KDM1A, GFM2, NCKAP1, MTND3P23, RP4-620E11.4, ANAPC1, G3BP2, USO1, USP10, MTND4LP7, RP4-753D5.3, TNPO3, RCC2, COX7A2P1,
AMER1, HSPA9, KLF4P1, API5, MSH2, BNIP3P17, IPO5, RP11-367J7.4, PLEKHA8, XPO5, EPCAM, MAN2A1, PDE7A, KLHL23, OR7E148P, WRN, CKAP5, LMAN1, CASK, SMARCD1, APP, CSE1L, BX842568.2, ACER2, SOCS7,
MSANTD3-TMEFF1, PLS1, ZFP69B, MIB1, NALF2, LDHB, RP11-2A1.1, IARS2, LYG1, GALNT7, SMARCC1, PRPF40A, DHX9, RP11-439M15.1, ACACA, LGR4, HTR7, UNC119B, ETF1, CNOT1, YME1L1, CCT4, CAND1, HYOU1, MSH6,
CCNG1, SINHCAF, ZNF883, CTNNA1, DDX21, OLA1, DESI2, SYT1, RP11-420K14.3, DHX15, TXLNG, PPP1CC, H1-12P, RP11-598P20.3, PCDHAC1, TNPO1, PDIA6, AC073465.2, SYT2, NPM1, WDR89, FMNL2, RFWD3, CBX2, NKX1-2,
SLC16A1, HK1, MARK1, KCNH2, VWDE, ZNF816-ZNF321P, PAICS, CEP85, DEPDC1B, SLC16A9, RP11-340E6.1, ICE1, YAP1, IARS1, AARS1, RCOR2, ANKRD24, RP5-862P8.2, MRPL3, GRIK5, HSPA13, PPP3R1, PDE9A, URI1, INHA,
GMPS, ARL5B, NUCLEOLIN, EIF4B, MARS1, UBA2, CHD8, CTD-2331H12.5, OR2C3, RPRD1A, CYP1D1P, PDIA3, FRAS1, JPT2, FAM220CP, CEBPZ, KIF5C, SETD3, SQLE, EXOGP1, CTD-2561J22.2, LPCAT1, UBE2E1, POLR1B, CHST4,
CERS6, SPCS3, GEMIN5, SEPHS1, OR7A19P, SCD, SNRPN, NLN, MTMR8, HSD17B12, YWHAQ, MMP15, PTK2, CAMKV, NLRP3P1, ANP32A, NAP1L4, EEF1A1, TARS1, CBX1, LTA4H, SNCB, KIRREL2, CAD, FAR1,
LIN28B, TCF20, IGF2BP3, OCRL, TAS2R6P, FAM20B, RBM12, XPO7, TOMM20, HSP90AB1, LAPTM4B, USP9X, MTREX, STRBP, NUDCD1, PGAM1, YBX1, SEL1L3, RP11-382A20.3, FAM220A, MKI67P1, SERBP1, FLNB, PIK3C2A, CYP2S1,
POLR3G, AGFG1, SALL3, ADGRL2, ARPP19, AC004381.8, CCT2, NUDT10, REPS1, YWHAG, KIF1A, EPHB4, SRP72, PGA5, ZNF155, FAM171A2, RBBP8, CPD, AC138649.1, HEATR1, ENHO, TUSC3, PCDHAC2, TTLL4, C1GALT1,
ZBED4, UBQLN1, SET, RIMS4, MTNR1A, VCP, TBL1Y, G3BP1, NUDT21, LMNB1, JPH1, IGF2BP1, VAV2, BUB1B, PTPN11, SUPT16H, CACNA2D2, PDS5A, NDC1, ASCC3, ARVCF, N4BP3, RP11-11A5.1, UGP2, ATP13A3,
PAWR, HMMR, YEATS4, AP2B1, EIF4G2, UNC13A, MEX3A, NRAS, TNKS2, GPR156, ADAM17, COPG2, BCR, CBS, RPL7P4, FZD5, GLO1, PIP5K1A, SULT4A1, RP11-667M19.9, ELP1, SCG3, CELSR3, SALL2, PDZD4
